heme catabolic process
Pseudomonas aeruginosa PAO1, Gene Ontology annotations

The chemical reactions and pathways resulting in the breakdown of heme, any compound of iron complexed in a porphyrin (tetrapyrrole) ring.

Identifier: GO:0042167
Synonyms: haem catabolic process; haem catabolism; heme breakdown; heme catabolism; heme degradation
Parent terms: is a porphyrin-containing compound catabolic process; is a heme metabolic process; is a pigment catabolic process
Aspect: biological process
Evidence codes: IBA biological aspect of ancestor; IDA direct assay

Genes annotated directly (2):
- fpr (ferredoxin-NADP reductase): involved in, IDA PMID:17915950; IBA
- PA4615 (oxidoreductase): involved in, IBA
